# XRN2

Organism: Homo sapiens
Source: miEAA, NPInter mature

microRNAs (32):
hsa-miR-106a-3p, hsa-miR-1208, hsa-miR-1246, hsa-miR-130a-3p, hsa-miR-130b-3p, hsa-miR-143-3p, hsa-miR-16-2-3p, hsa-miR-182-3p, hsa-miR-186-3p, hsa-miR-19a-3p, hsa-miR-19b-1-5p, hsa-miR-203a-3p, hsa-miR-2052, hsa-miR-2113, hsa-miR-2115-3p, hsa-miR-301a-3p, hsa-miR-301b-3p, hsa-miR-338-3p, hsa-miR-34a-3p, hsa-miR-383-5p, hsa-miR-4267, hsa-miR-4295, hsa-miR-4310, hsa-miR-4318, hsa-miR-454-3p,
hsa-miR-490-3p, hsa-miR-548c-3p, hsa-miR-578, hsa-miR-581, hsa-miR-635, hsa-miR-760, hsa-miR-892a
